Gene set: medial basal reticular formation of m1
Species: Mus musculus
Database: Enrichr library Allen Brain Atlas
Set type: genes expressed above or below the brain average in a brain structure
Resource: http://www.brain-map.org/

Up-regulated or higher (301):
Abca2, Acss2, Adam2, Adamts10, Adgrv1, Agtr2, Agxt2, Aicda, Airim, Aldh1l1, Aldoc, Amtn, Ang, Angptl1, Ankrd24, Ankrd34b, Antxr1, Anxa10, Ap3s2, Apeh, Apoc4, Asl, Aspa, Atp8b1, Atpaf1,
Atpsckmt, Awat2, B3galt5, Bbs4, Bcas1, Bcat1, Bend6, Blvra, Bnc2, Bud23, C14ORF39, C1ql2, C3ORF67, C6ORF201, C9orf72, C9ORF9, Cachd1, Cavin4, Ccdc89, Cct8, Cd83, Cdc7, Cdhr2, Cep43, Cetn1,
Cgn, Chaf1b, Chdh, Chrna4, Chrnb3, Clcn6, Cldn11, Cldnd2, Clec5a, Clgn, Clptm1l, Cmtm5, Col11a1, Crebl2, Crebzf, Cryab, Cryba1, Crybb2, Cubn, Cxcl2, Cygb, Ddc, Ddx4, Dip2a, Dlec1,
Dnai7, Dnpep, Drd2, Dscc1, Dusp22, Eaf1, Elavl2, Eml2, En1, Endod1, Epha8, Ephb1, Esrrb, Exd1, Exosc10, Fam135a, Fam169a, Fam81b, Fchsd1, Fign, Fnta, Foxa1, Fyttd1, Gatm, Gch1,
Ghsr, Gimap6, Gjb3, Gjc3, Gjd3, Glra1, Glrx3, Gltpd2, Gmps, Gpr20, Gpr37, H2aj, Hapln2, Haus6, Hcn2, Hcrtr1, Hexd, Hjurp, Icmt, Il1b, Il1rl1, Il31ra, Il33, Inpp5f, Invs,
Ippk, Irf6, Irx2, Iscu, Itgad, Kcnk9, Klf11, Klhl1, Kremen2, Lefty2, Lgi3, Lhx4, Lipa, Lix1, Lmln, Lmo1, LOC100506944, Lox, Lrrc61, Lrrcc1, Ltbp3, Map2k6, Map4k2, Ebf3, Mboat1,
Micos10, Mif, Mmp27, Mobp, Mos, Mog, Mpl, Mrpl19, Mrpl21, Mag, Mtmr2, Mtrr, Naa50, Ncapg, Ndc80, Nde1, Ndufb5, Ndufc1, Nemp1, Nlrp12, Nol7, Nova1, Npas1, Npff, Nsmaf,
Nsun4, Nsun6, Ntn1, Ntsr1, Opalin, Optn, Or4k5, Or52i2, Orc3, Pacs2, Pax5, Pbx3, Pcca, Pcdh11x, Pdcd2, Pdilt, Pgap6, Phactr2, Phldb1, Pigl, Pign, Pkp4, Plcl1, Plcxd3, Plekhh1,
Plin3, Plp1, Pms1, Pnkd, Pnoc, Poc1b, Popdc1, Postn, Ppie, Ppl, Pptc7, Prkra, Prss21, Psat1, Ptger2, Ptpn11, Pwwp3a, Pxmp2, Qdpr, Qrfpr, Rab11a, Rab34, Rassf6, Rbpjl, Recql,
Ret, Rimkla, Rassf4, Rnaseh2b, Rnd2, Rnf13, Rxrg, S100a9, S100b, Scgb3a2, Sec24a, Sema5b, Serpini2, Sgpp2, Shd, Slc10a4, Slc12a2, Slc13a1, Slc13a2, Slc17a8, Slc18a2, Slc18a3, Slc30a9, Slc37a2, Slc39a14,
Slc45a1, Slc4a9, Slc6a3, Slc6a4, Slfnl1, Sntb1, Sntb2, Sox10, Spin4, Srfbp1, Ss18l2, Sv2c, Syt2, Tacr3, TAS2R10, Tas2r146-ps1, Tcerg1, Teddm1a, Tgfbr1, Th, Thada, Tmem154, Tmem53, Tnn, Trpm1,
Tsc22d3, Tspan12, Tspan2, Ttpa, Ttyh2, Tubb4a, Tubgcp3, Ugt2a2, Unc5b, Upk3a, Vash2, Vav1, Vma12, Vmo1, Vps33b, Wwp2, Xcr1, Xpnpep2, Xrcc3, Zfp14, Zfp641, Zfp667, Zic3, Zmat3, ZNF267,
ZNF502

Down-regulated or lower (300):
Mzf1 Rfc5 Zcchc3 Prf1 Kif11 Acer1 Tmem88 Mertk Plac8l1 Rpia Fgr Tmem215 Fgfbp3 Hdc Slco2b1 Fam162b Hoxd13 Drc5 Ctsz Ngf Nppc Rnf138 Srpx Tmprss7 Cox18
Tm4sf4 C19ORF57 Hook1 Shc4 C17ORF50 Slc44a5 Ppp4r3b Fbxo6 Efhc1 Tnfaip8l1 Cd37 Lmo2 Ccdc60 Dzip1l Cryl1 Mid1 Kcnip2 Abhd2 Alkbh1 Cntf C6ORF15 C10ORF62 Nsmce1 Alkbh8 Csrp2
Klkb1 Dars2 Unc5c Rag1 Slc3a2 Scnn1a Hoxc5 Bag4 Lonrf3 Ube2g2 F11r Alas2 Serp1 Acap3 Cdca7 Rpp40 Gins2 Wfdc9 Prss22 Alox12 Bcl2a1a Iqcf5 Prdx6 ZNF408 Tnik
Krcc1 Ptprr Rhcg Fgf8 Kctd21 Marveld2 S100a6 Foxc1 Mindy4 Polq Dapl1 Magt1 Tcp11x2 Taf9b Myocd Qrfp Sdcbp2 Il16 Fndc3b Cebpe ZNF362 Jpt2 OR5J2 Ly86 Gabra2
Sp110 Htr7 Pnmt Sec16b Slpi Nuak1 Saxo2 Nadk Stx2 Il2rb Cd163 Txndc2 Hbp1 Tab2 Camk1g Nme3 Brpf3 Socs6 Uhrf2 Strc Glod5 Map3k5 Prss58 Ccr4 Lipn
Ccnyl1 ZNF184 Mnx1 Slc17a3 Cldn10 Pou2f1 Ctdspl Mr1 Piwil4 Mmrn1 Pds5b Tac2 Msl1 Card11 Tns4 Dbx2 Sycp2 Ly96 Snai2 Plbd1 Per1 Spib Grm2 Krt28 Zdhhc18
Tekt3 Islr2 Ndp Mybpc2 Jmjd8 Nol4 Arid5a OR8H1 Alpk1 Arg1 Bcl9l Cflar Xrn1 Ahsg Il6 Yipf7 Umod Npy2r Adamts20 CLCA4 Zic1 Trp53inp1 Cplx4 Ca3 Has1
Exoc3l2 Scarf2 Adi1 Irf5 Socs2 Adgrf2 Mpeg1 Gtf3c4 Gucy2d Lrp10 Larp1 Egfl6 Hivep3 Cenpi Pnrc2 UGT2B10 Xirp1 Miox Fabp4 Ccdc86 Nuf2 Cdh26 Axin2 Polr2g Nab2
Hnrnpf Slc4a11 SAA2-SAA4 Rnf20 Dhx33 Cinp Gldc Mpig6b Ccnb2 Morn3 Rap2b Prelid2 Hrh1 Reln Hk2 Nr3c1 Mcm6 Nherf4 Ermap Tecta Tnfrsf11b Catsper1 Cd300lb Tmem52 Dusp23
C11ORF85 Pdcd5 Cpb2 Frzb Mixl1 Nt5c Cpn1 Cabyr Mei4 Parp9 Sowaha Tgfb1i1 Hrh2 Foxl1 Asb9 Cul7 Psmd8 Klk7 Spaca1 Ubxn6 Mier2 Apex2 Foxs1 Pcif1 Ddx3y
Itga8 Cpne2 Tmem236 Fbxo17 Usp46 Ccnd2 Plscr4 Zdhhc13 Fgf2 Pcdhga4 Dusp18 Pcdhgb4 Carm1 Pias3 Sim1 Slc7a11 Clec4a2 Tspan33 Sema3a Pkd1l3 Ttc29 Pbxip1 Disp3 Spata24 Ift27
Dsc2 Gpa33 Bahcc1 Pcdhgb2 Sp7 Dnai3 Ramp1 Kdm6a Mep1a Mctp1 Tiam2 Nyx Tctn2 Gmeb2 Sap18 P2ry6 Tm7sf3 Pkd2l2 Dscam G2e3 Rbp1 Gpr149 C19ORF25 Tm2d2 Bdh2
